Organism: Homo sapiens
Source: ChEA3, ReMap ChIP-seq library
Content: genes near the strongest ChIP-seq peaks of the factor, merged over experiments

Putative targets (1453):
MT-TH, MT-TS2, MT-TL2, MT-ND5, MT-ND4, MT-ND4L, MT-TR, MT-ND3, MT-TG, MT-CO3, MT-ATP6, MT-ATP8, MT-ND6, MT-TK, MT-TE, MT-CYB, MT-CO2, MT-TD, MT-TS1, MT-TT, MT-TP, GATA2-AS1, MT-CO1, MT-TY, MT-TC,
MT-TN, MT-TA, MT-TW, MT-ND2, MT-TM, MT-TQ, MT-TI, MT-ND1, MT-TL1, GATA2, MT-RNR2, MT-TV, NFE2, COPZ1, MT-RNR1, MT-TF, CIRBP, MIDN, CIRBP-AS1, CDT1, PIEZO1, ATP5F1D, MIR612, SSBP4, FAM174C,
HNRNPA1, CBX5, APRT, RN7SL473P, RN7SL600P, NEAT1, ADAMTSL4-AS1, CBARP, RNU6-950P, PIM1, MIR6816, RANBP1, TRMT2A, CBX4, LRRC25, DLGAP1-AS2, MKNK2, LYL1, MCL1, MIR4257, MIR6728, LINC01977, MIR223, TRAF4, TLCD1,
SNORA77B, DNAJC4, MAFG, MILIP, DLGAP1-AS1, FKBP2, ASIC4, VEGFB, NEK8, TRIB3, TRPT1, NUDT22, ISYNA1, SIRT7, MIR4530, SNORD22, SNORD30, ADAMTSL4, SNORD28, SNORD27, DNAJB8, SNORD26, PLEKHG2, SNORD25, ZFP36,
SNHG1, SLC3A2, SNORD4B, ZDHHC8, SNORD42A, RHOG, CCDC116, SDF2L1, ACTB, SNORD4A, YDJC, PPP1R14B, JSRP1, OAZ1, MIR3189, NAB2, FHL3, BTBD2, PCYT2, CCDC9, SNORD42B, NEMP1, TMC8, TMC6, ICAM4,
GMPPA, ICAM5, PTBP1, EFNA4, UTP11, RBCK1, CLCF1, ICAM1, WDR74, RNU2-2, RPL23A, ZBTB7B, ENO1-AS1, MYL6B, CD151, ENO1, CEBPB, CEBPB-AS1, DNAJB8-AS1, RAB34, EFNA3, PLCB3, TRMT1, METRN, NACC1,
MIR4745, MIR4761, MIR4638, H4C9, TRIM41, R3HDM4, MIR3188, RNU6-510P, SLC34A3, KISS1R, JUND, TUBB4B, H2AX, BHLHE40-AS1, ANTKMT, CRACR2B, RN7SKP239, LENEP, SF3A3, IL40, BBC3, MIR301B, FTH1, HMBS, ERF,
RNF224, SNORD36C, FBXL16, POLD4, SURF2, MYL6, SURF1, MIR130B, SNORD36A, EFNA2, ZNF276, GREP1, SNORD96A, MIR5684, SNORD36B, VPS9D1, VEGFA, BHLHE40, H2AC11, HRC, JUNB, SNORD24, PKMYT1, POLR2L, H2BC11,
CYSRT1, NPB, PYCR1, SNORD95, TSPAN4, HNRNPAB, CBFA2T3, RPL7A, H2BC12, MED22, RNU6-9, PRR7, MED16, H2AC12, PRR7-AS1, FIBP, CCDC85B, TRPM4, ARID3A, REXO1, SNORD3J, KLF16, VASP, PNPLA2, KCNH2,
JMJD8, MIR3143, CD69, RNF208, VPS9D1-AS1, WDR24, SNORD37, RTN2, BEST4, ESYT1, IQCN, MIR4321, ZC3H10, UFSP1, KIFC2, PLK3, ZFTRAF1, MAPKAPK3, RHOF, CISH, C2CD2L, HNRNPF, MIR4505, BCAN, LINC01089,
RNU6-304P, LINC01273, STUB1, FERMT3, CTSW, SETD1B, TONSL, FLAD1, INAFM1, MALAT1, AMH, GDF15, PPM1N, SLC6A6, ADAM15, CLDN9, SNORD38A, EEF2, CYC1, NOS3, MIR6886, HAGHL, FOXH1, CCDC78, HOXB2,
CIMIP2A, CIC, LINC01836, HOXB-AS3, BEST1, HSP90AB1, MIR6848, GP1BB, RPL41, ALYREF, MIR148B, SNORD46, KDM6B, SNORA52, RACK1, EFEMP2, GSK3A, PAQR4, PEAK3, MIR3187, ERCC1, SNORD55, FOSL1, PPP1R16A, HOXB-AS1,
MYADML2, ANAPC11, MIR3190, SNORD83B, STIM1, FSCN1, SNORD83A, RPS8, PIDD1, FASTK, RPL13A, RPLP2, DDX39A, GPAA1, TMUB1, NRSN2-AS1, RHBDL1, MIR4647, TMEM88, HEXIM2, SNORD32A, PROCA1, SRRT, SNORD33, SNORD34,
TRIM7, DCST1-AS1, SNORD35A, HOXB-AS2, MIR6847, RAPGEF3, TNFRSF12A, NES, MIR142, ACHE, FOSB, STX5, RNU6-1238P, MIR6782, AGAP3, CXXC5-AS1, EXOSC4, HEXIM1, TSPOAP1, SLC35B2, CLDN6, ARL8A, MIR4736, DAPK3, UBTF,
MIR1181, CYB5D1, MED29, DYNLT4, ACTL10, PAF1, TONSL-AS1, MIR5189, GPR84, NRSN2, CBX8, SNORD43, MIR4687, DGAT1, PRDX2, STPG3, PER1, PTP4A2, MIR6875, MIR6088, PDE4A, MAF1, FASN, MIR1306, STAT5A,
HAPLN2, RPS16, TRIP6, IRF2BP2, NECAB3, TSPOAP1-AS1, MIR3618, SPATA2L, BTBD19, RPL3, SUPT5H, MIR4258, RPS11, CXXC5, MIR6893, DPAGT1, MIR6892, SEPTIN5, CFL1, ZYX, C20orf144, HOXB8, FAM3A, CDC37, STPG3-AS1,
KREMEN2, SNORD35B, ARHGDIA, PTPN7, FLT3LG, MIR23A, THOC6, CKS1B, MIR27A, TMEM198, MIR24-2, SNORA56, HCFC1R1, DBN1, ATXN7L3, MBOAT7, TSEN34, CHPF, SHC1, RHOT2, VAMP2, MIR10A, HOXB4, LINC01220, FTL,
NELFB, ARVCF, P4HB, FBXL19, DCST2, TANGO2, FBXL19-AS1, DCST1, KLF6, EIF1, MIR6855, GADD45GIP1, LINC00963, MAN2A2, CHMP2A, METTL25B, ISG20L2, WDR97, UBE2M, PPP1R15A, MZF1-AS1, RNU7-1, IRF3, BCL2L12, SHARPIN,
NANOS3, ID3, VPS11, MIR150, DAND5, C12orf57, SURF4, CDK5, PTPN6, PRPSAP1, PTMA, HOXB9, MIR6807, STKLD1, MLLT11, RAD23A, GPR137, HOXB6, PRMT1, HOXB3, NFKBIE, UBALD2, SLC4A2, RNA5SP124, EGFL7,
GPR108, TRIP10, SCRT1, PDLIM7, RN7SL697P, PLEKHA4, ZNF385A, RNU6-1243P, MIR1244-1, DUS1L, MIR664B, FOS, MIR6791, SNORA36A, TXNRD2, SLC10A3, MUS81, LSM4, LINC01094, TRIM28, C1QTNF5, MIR5188, RN7SL744P, COMT, TUT1,
ORAI3, SH2B3, CD63, RN7SL525P, MRPL4, RNASEH2A, PLPPR3, ID1, LINC01970, ZMYND8, HOXB-AS4, VPS28, DBP, ODAD1, AGPAT1, MIR3193, KLF9, SURF6, RNF5, RNF26, RHOC, ZNF487, EMP3, MIR6721, CTDSP1,
VIM-AS1, UBC, GASAL1, CRABP2, H3C10, RPS9, H2AC13, MIR642A, MIR22HG, MIR6835, WDR81, LINC01962, H2BC13, MFRP, MBD6, IER2, STX10, TMEM134, DDIT3, MCAM, MRPL24, MIR6833, SERPINH1, TBC1D10C, SH3BGRL3,
TMC4, KDELR1, PRKCZ-AS1, E2F2, SLC25A22, MIR6832, HOXB5, ZFPM1, DKC1, MIR7111, OPLAH, PIH1D1, AIP, GRIN2D, ALDH16A1, MTA2, MIR6515, EGFL8, UBL4A, MIR616, SLC1A5, AZU1, H2BC17, VIM, SLC48A1,
H2AC17, H3C12, MIR6883, HOMEZ, PANO1, GIPR, BCL2L2, ZFP36L1, SYNGR2, PFN1, HMGA1, MIR22, TPI1, MIR126, ATF4, ENO3, F12, PHYKPL, SETD1A, GALE, FOXO3, RPS2, SNHG9, SNORA78, LBX2-AS1,
MBLAC1, LBX2, H2AC14, PLCD3, PPP1R3E, RNF151, BCOR, MIR196A1, ISOC2, H2BC14, SNORA64, RPL10A, STOML2, GNB2, CLCN6, SMIM29, BAX, ZGLP1, MIR5088, ASIC3, PIGO, SNORD118, SNORA38, SNORA10, PRDX5,
TRMT112, CDC42SE1, DGCR8, HBS1L, ZNF628, C3, CALR, FCGRT, TBL3, GABPB2, DVL1, PKN1, EHD1, RNU6-927P, PPP4C, AGER, PLP2, TMEM151B, CCDC88B, PRCC, QPCTL, SNRPD2, ZBTB45, SPACDR, NDOR1,
APOC1, MIR589, ACBD4, TMEM203, MAP7D1, GPT, SPI1, MIR26B, MTHFR, MXRA8, SNORA73B, LYPLA2, MIR7155, TRAPPC3, AURKAIP1, RPL18, HOXB7, CA11, RDH5, SPHK2, SHMT2, TNRC18, C11orf68, SLC29A2, APOE,
RNU7-26P, SNORA73A, DRAP1, BABAM1, OST4, SERTAD3, NOXO1, GFER, EEF1G, BACC1, TAF6, PCGF1, C1orf56, CNPY4, SLC17A7, EMILIN1, PPIL2, SLC33A2, PRRC2A, HSPB1, MIR195, E2F1, TBX6, MIR497, USP5,
MIR3132, CDCA3, BTG2, LRRC23, IFI35, PLEKHN1, BTG2-DT, PGPEP1, NQO2, LINC01011, FBXL18, RN7SL513P, PPM1F, MAGIX, CCDC142, KHK, MIR497HG, PLEKHJ1, RNASEK-C17orf49, TTC31, NDUFB10, MYC, BCL2L2-PABPN1, MIR200CHG, TPRN,
SNHG3, RNASEK, B4GAT1, RCC1, TMEM107, RNU5E-6P, TLCD2, ALOX12-AS1, GIGYF1, CTXN1, MIR6752, LINGO3, PEDS1, FES, ANKLE1, RFNG, MIR200C, MIR6808, SPHK1, PEDS1-UBE2V1, UROD, SNORA48, SNORD10, RPS19BP1, SNHG15,
SNAPC2, SLC29A1, DDAH2, USHBP1, CASC11, BRMS1, TMEM250, RN7SL836P, MZF1, MIR1908, SNORA67, VAT1, BCL6B, H4C11, EIF4A1, MIR141, CCDC24, MIR192, SNORA9, MIR6846, CD68, RND2, LINC01311, KLHL17, TM7SF2,
UPK2, MIR4492, PCBP1, MIR194-2, PPM1J, BCL9L, MIR637, NAT14, GPR37L1, HECTD3, GABARAP, IKBKG, ATG9B, GPS1, MDC1, PPT2-EGFL8, CCDC188, RNU6-384P, GRK6, EML2, TUBB, GNAI2, MIR5787, PHF13, WDR90,
CLDND2, C19orf84, NOC2L, CSNK1D, MTX1, SACK1E, ZNF771, AP3D1, THBS3, LINC02038, MRGBP, PIGV, VILL, PPT2, SNORA80C, DOT1L, SLC25A1, MIR6738, SF3A2, SYNGR3, LINC01993, TGFBR3L, SEMA4A, RPL3L, HOXB1,
PHF23, LAMTOR4, RPS21, SAE1, ETFB, PPP1R35, PRRT1, KLHL21, ZC3H4, ROM1, TAS1R3, PBX2, HM13-AS1, GPATCH4, PERM1, MIR152, FARSA, BYSL, LMNA, MED20, TAL1, LIM2, ABCB8, RNU6-560P, TEAD3,
MIR92B, ELP5, C5AR1, MYD88, B4GALT2, NKG7, SLC25A11, CEND1, CTDNEP1, SMIM1, MPDU1, ACAA1, LRP1, COPZ2, RPL18A, MIR6737, CFD, CIAO3, STAT5B, EML3, ALDOA, SESN2, RNF167, NHSL3, CTSB,
CCNL2, SLC39A4, ESRRA, MIR6789, C19orf25, HNRNPL, CLIC1, ACTG1, GATA1, NXPH4, PRAME, ZNF747, FADS2, SLC12A9-AS1, TUBB2A, MUC1, MRPL34, CRTC2, TLX2, SLC43A3, RNF187, RPL27, MRPL53, TMEM258, MSH5,
RAB40C, MIR1909, MSH5-SAPCD1, FEN1, SNORA68, DCXR, MIR611, SLC11A2, RN7SKP150, MIR194-2HG, PTMS, NR2F6, ATG16L2, SLC25A25-AS1, MGAT4B, MEX3A, DCTPP1, LGI4, MIR6747, LAPTM5, ARAP1, HSD17B14, CPTP, H4C2, ATP6V0B,
INTS11, EML2-AS1, RN7SL549P, STARD10, FXYD7, TMUB2, DCTN2, SNORD88B, PFN3, COXFA4L2, LENG1, MIR181C, SSC5D, AP4M1, MCM7, SNORD88A, CXCL8, YPEL3, SREBF1, ASB16-AS1, SERTAD1, SERPINB6, MICOS13, CREB3L4, MIR181D,
EPHB4, LY6G6C, FXYD1, TRIM52, EHBP1L1, PYGO2, RN7SL688P, LINC02288, MRPL12, LINC00659, TRIM52-AS1, SQSTM1, GDF11, PCBP1-AS1, MAP3K14-AS1, RN7SL619P, TSC22D4, DUSP1, RCSD1, UBE2S, ZNF526, KAZALD1, FANCG, H3C2, DVL2,
DEDD2, MIR191, HSD11B1L, NR1D1, SLC12A9, NDUFAF3, ITGA7, MIR6758, BLOC1S1, ARID1A, DALRD3, FAM89B, MIR425, PDZK1IP1, SLC39A1, CD7, BGLT3, LINC01366, TMEM91, LAGE3, MIR6756, RECQL4, MYMX, FKBP5, BCR,
PPFIA3, SCARNA12, TOR4A, FLNC, TMBIM1, LRRC14, TALDO1, FARSA-AS1, SNORD88C, F2RL3, HBG1, ZNHIT2, C19orf73, EMD, PITHD1, ZNF764, EPB41, H4C1, CDHR2, ADM5, THAP7-AS1, ELOA-AS1, ZNF689, MPIG6B, THAP7,
AGBL5-IT1, RIN1, H4C5, ZNRD2, ZNRD2-DT, MIR4658, MIR106B, GATD1, CTF1, MIR93, HSPA5, BAD, CCDC12, BICDL2, SNORA65, H2AC4, MIR25, H4C12, MIR6727, MLF2, UNC45A, HINFP, CFLAR, TNFRSF1A, RAC3,
RUSC2, NUP62, IL4I1, VSIG4, ATP8B3, SENP3-EIF4A1, CATSPERZ, MIR330, TGFB1, ATF5, LINC02289, HYOU1, PTGES2, NBEAL2, PTGES2-DT, KIF5A, PA2G4, RN7SL574P, FRMD8, H3C1, FLNA, CDC42EP1, SPAG7, APOM, H2BC7,
H2AC7, RNF44, RN7SL2, FDX2, G6PD, EEF2K, MDC1-AS1, RN7SL391P, CUTA, SYNGAP1, C19orf48P, BAG6, NME4, TMEM143, LY6G6D, SYNGR4, PPP1R18, LTBP4, SENP3, ARMC12, CPSF1, SHISA7, PPP1R27, KCNE3, TMSB4X,
LY6G6E, H3C4, RNA5SP155, TAMALIN, SLC16A13, MIR185, RNU7-18P, ACAP3, MIR1227, ATOSB, BRICD5, WDR1, PRRT2, PIGC, DECR2, DCTN6, COX4I2, TRAPPC14, BCL7C, RINL, LY6G6F, PITPNM1, RNU6-2, ABHD16A, NRM,
TMEM259, NOTUM, SUPT4H1, CNN2, FAAP20, AIF1, REEP6, PCSK4, MAZ, ZNF696, COPS6, MIR4751, PGP, BEST2, STRN4, CCM2, PUSL1, RN7SL657P, DENND4B, RPL12, TOP3B, CLCNKB, DPH2, OCEL1, CARNS1,
MIR6786, LRSAM1, ABHD17A, MIR6513, SLC11A1, RAB3IL1, RNU6-87P, FHOD1, RPL10, FPGS, MYO1G, TYK2, VPS18, MIR762, RN7SL750P, MIR6864, TXNIP, PRICKLE4, SNHG30, KLF1, ZNF768, MGAT1, ATP2A3, GDPD5, GFY,
ACP4, MIR6865, P2RX1, TBC1D14, SLC6A9, MATCAP1, HBD, MCRIP1, MAT2A, ATN1, USP3, MICALL2, RENBP, PTH2, COASY, H2BC8, C6orf47-AS1, CATSPERH, MOGS, VPS51, FBXO44, CPT1C, OGFR, GNB3, FUS,
MIR3960, DUS3L, H2AC8, MAP2K7, PHB2, ADGRE5, C3orf18, MRPL20, CDK9, HSD17B1, RPS6KA4, EMG1, NFE2L1, PARP16, FLYWCH2, FBXO2, FKRP, SOX15, FMNL1, RXFP4, SLC9A5, FLNC-AS1, UNC13D, P2RY11, C14orf119,
TAFA3, EXOC3L1, MIR4646, ACIN1, SCARNA2, MRPL49, GPSM3, PRTN3, NYAP1, GPR152, LINC01983, RN7SL684P, MIEF1, SLC25A45, HBB, RNU5E-1, ATP6V1F, CYB561, KCNK4, SGCA, AFF1, SLC2A1-DT, MINCR, RNU5A-1, RN7SL262P,
CABP4, SLC2A1, C6orf47, E2F4, H1-1, FAU, CLECL1, HES1, RNU5B-1, OGFR-AS1, PLA2G2C, NAA10, RTN4RL2, ARHGAP4, FSCN2, CLDN7, CEBPE, GAB3, P2RX6, MIR6805, RNU5E-4P, SMPD5, JMJD6, UBXN10, METTL23,
DECR1, TRIM46, KRTCAP2, RN7SKP259, TFRC, DOK3, HES4, AGPAT2, ELANE, SPACA4, SNORD105B, ARPC5L, RNU6-487P, SNORD7, MLX, SLFN14, SEPTIN1, MXRA7, RPL35, SPATA32, LINC01287, MEF2B, HM13, RNA5SP341, DNASE2,
MCRIP2, TMEM277P, THAP3, PXN-AS1, RPLP0, TMEM208, AGBL5-AS1, ARRDC2, PHPT1, FBXL9P, ZFP36L2, METTL26, DIAPH1, GRIN3B, PRICKLE3, RNU6-118P, SNORA70, CDC42BPG, PAGR1, TNFSF13, RNU6-29P, APC2, CDK2AP2, MIR5695, RNF130,
ISG15, CCND3, DQX1, RPL28, ZBTB35, ACTL6B, BCAT2, MLST8, STAP2, MPND, GCDH, MIR4692, PRKCB, TAF8, NR4A1, ZNF79, RBM38, CENPX, TMEM129, PPP1R9B, TACC3, ST3GAL2, IMPDH2, ZFPL1, CYP4A22-AS1,
WDR6, LINC00853, CDCA5, GGCX, VAMP8, LINC01971, SNORD105, CORO1B, CARM1, FBXO6, COMTD1, LONP1, LINC01126, LRRC45, COPS7A, SYCE2, TPM4, FECH, CYP27B1, ELMO3, HDAC6, TMEM238, MIR6775, MIR4487, CATSPERD,
SLC2A3, MIR6750, PHF1, CASKIN1, AHNAK, SLC38A3, ZCWPW1, SP7, MAMDC4, LAMA5, SOX12, EEF1AKMT3, H4C13, STAT6, ZNF34, CDKN2D, H2BC15, FADS1, AP2B1, MIAT, TEKTIP1, PPAN, MEPCE, LINC01353, PPAN-P2RY11,
RNU6-1273P, HEMK1, NOL3, HTRA2, AJM1, LIN7B, TOMM40, ATP5IF1, LINC00885, DHPS, URM1, NBN, PEX12, METTL1, PPP2R2D, ZNF3, KCNC3, HDDC3, ARL16, FBXW9, POLR3GL, BNIPL, ZNF580, ANKRD34A, GP1BA,
C1orf232, ZNF593, NFIC, AUP1, H3C11, ZNF581, H2AC15, OTUD5, LINC01855, SLC52A2, GBA1, PPP1CA, LTBP3, CEP68, STAC2, NR1H2, HGS, VCP, CSAD, CSNK2B, TK1, MIR328, NOP53, KRT19, ZNF740,
SLC25A10, ZNF775, RN7SL39P

Transcription factor: SMAD1 (SMAD family member 1)
